Compound: Olmesartan medoxomil
Species: Homo sapiens
Database: DSigDB
Evidence: approved drug, PubChem bioassay activity

Targets (1):
- AGTR1 (angiotensin II receptor type 1)
